# ZNF350 (zinc finger protein 350)

Organism: Homo sapiens
Source: ChEA3 tissue library, colon
Content: genes co-expressed with the factor in samples of this tissue

Co-expressed genes (300):
ZNF681, ZNF701, ZNF529, ZNF224, ARHGAP15, CES4A, CCNDBP1, ASB8, ZNF44, ZNF808, ZNF93, ALPK1, BCLAF3, SLC15A2, ZNF813, ZNF253, ZNF611, ZNF141, ZNF134, ZNF649, DDX59, FBXL20, ZNF736, ZNF559, USP15,
ABCC13, ZNF605, ZNF85, NEGR1, RNF125, GK5, SYTL4, BBIP1, AMY2B, ZNF569, TMEM154, AFF3, ZNF234, ZNF43, USP4, ZNF549, ZNF14, ZNF737, ZNF470, KLRG1, MX2, ZNF480, ABCA9, SETDB2, ZNF284,
C3orf62, SP100, AAK1, ARHGEF9, ZFP14, KRABD5, ZNF879, PIK3C3, ASPA, RHD, DMAC2L, CATSPER2, TRMT9B, VNN3P, SPN, ZNF83, UNC80, PCDHA10, ABCA6, ZNF354C, RABGAP1L, CTD-2245F17.3, PPP1R3E, ZFP82, ZNF585A,
RP11-705C15.2, ACSM6, NPHP3, ZNF774, PDE6A, IPO5P1, FOXP1, GTF2IRD2, PATL2, PRDM5, ITK, CEP63, ZNF333, ZNF471, ZNF542P, EPM2AIP1, HACD4, TRIM38, TPM3P9, ELMOD3, PYHIN1, PTGR3, RPGRIP1, MYCBPAP, CFLAR,
KLF8, BEST1, ZNF571, GAB3, MAGI2, PATE4, ZNF675, L3MBTL4, ZNF91, EFCAB12, STK33, ZNF652, ZNF814, GFI1B, NPAP1, RP11-44F14.1, VENTX, DAPK2, GAB1, EZH1, SLC16A7, WHAMMP2, KCNMB3, TIGD1, SCAND2P,
ZNF439, KCNJ15, GCSAML, PGBD2, SYTL2, CYB5R4, ZNF564, CD3G, KLRD1, ZNF677, LRRC2, PUS10, ZNF527, USF3, ACOT11, ZNF28, ZNF880, TESPA1, MINDY1, ZNF419, ZNF525, RP11-74M13.4, SHISAL2A, CEP162, ZFP30,
GTF2IRD2B, HLA-DQA1, GIT2, ZNF285, EFCAB3, CLK3, PLCL1, SERPINB10, CCDC30, FAM47E, PDE4DIP, ZNF486, ZNF101, ADGB, SIGLEC8, AKR1B15, AL023806.1, DNAH7, NCKAP1L, CPPED1, ME2, EYS, ZNF383, ZDHHC15, TMEM91,
ZNF493, PLCL2, ZNF599, NLRP12, SATB1, CBLB, KIAA2012, TRIM34, HTN3, OTUD6A, KCNB1, ZNF530, SZT2, ZNF506, ZNF610, GPR171, CARF, CLN3, PCSK7, CLEC7A, ZNF320, PEX26, SLC24A4, MTMR10, TMEM116,
WDR17, CLK4, SLFN12L, BICRAL, TTC39B, SRGAP2C, NANOG, HOPX, WHAMMP3, PLEKHA5, CTD-2554C21.2, SLC25A45, PRDM2, ZNF671, TRIM64B, ZNF254, ZNF382, CLEC1B, SLC25A16, FAM153A, CCDC125, VN2R3P, SECISBP2L, FRK, SYNE3,
EPPIN, DGKB, HNRNPA1P54, PPARGC1A, SLC12A3, PAG1, ZC3H6, PDCD4, ZNF844, AC008072.1, PLEKHM3, ZNF841, MTND1P10, FAM221B, XAF1, MCTP2, KYNU, THEMIS, ZNF790, ZNF835, ZFAND4, RBL2, FGF13, IKZF3, ZNF626,
SIDT2, MAP3K13, APOL4, TNFAIP8, PLA2R1, SCIMP, SPPL2A, TLR7, WNT2B, ERVW-1, RP11-327P2.7, CFL1P1, CCDC144BP, POU5F2, MDM4, TET2, SNX22, PDE3B, TASL, RP11-9J18.1, ZNF548, MPV17L, ZNF266, CNTN3, CLN5,
PLD1, ZNF726, OLAH, ZNF233, KIR3DX1, AC136289.1, SLC30A4, ARHGAP28, CYP46A1, DOCK7, C12orf76, SLC22A25, C5AR2, CNST, ZNF788P, SPATA6L, PPIP5K2, IL23R, TRPM6, C9orf72, LCLAT1, LRRC37A2, PAAF1, CEP126, ZNF160
